Renpenning syndrome
Drosophila melanogaster, Alliance of Genome Resources disease annotations

An intellectual disability that is characterized by small head size (microcephaly), long narrow face, short stature, small testes, and intellectual deficit which follows X-linked inheritance and presents most often in males.

Identifier: DOID:0060179
Synonyms: Golabi-Ito-Hall syndrome; Hamel Cerebropalatocardiac Syndrome; MRX55; MRXS3; MRXS8; Porteous Syndrome
Parent terms: is a syndromic X-linked intellectual disability; is a X-linked recessive disease; is a cerebral palsy
Evidence codes: IEA electronic annotation

Associated genes (1):
- PQBP1 (Poly-glutamine tract binding protein 1): implicated, CEA (PBac{GAL4D,EYFP}PQBP1<PL00109>) PMID:20962230; CEA (P{NIG.11820R}unspecified) PMID:20962230; CEA (PBac{GAL4D,EYFP}PQBP1<PL00109>) PMID:26002102 | implicated via orthology, IEA based on pqbp-1.1 (Cel)
